Organism: Homo sapiens
Source: Enrichr library Rare Diseases AutoRIF ARCHS4 Predictions
Set type: genes associated with a disease
Resource: https://amp.pharm.mssm.edu/geneshot/

Genes (200):
ABCC1 ABCD1 ACP2 ACSL1 ALDH4A1 AMPD3 ANO6 ANXA11 AP5B1 APLP2 ARAP1 ARHGAP31 ARHGEF10L ARHGEF11 ARHGEF2 ATRN BCL3 C1QC C2 CAPZB CCR1 CCR5 CD14 CD163 CEBPB
CHMP4B CHPF2 CHST15 CLCN7 CREG1 CSF1R CTDSP1 CTSA CTSB CTSD CTSZ CXCL16 CYFIP1 CYP27A1 DENND5A DNM2 EHBP1L1 EHD1 ELF4 ELL EMILIN2 FCGRT FLII FOSL2 FTL
FURIN GAA GAK GLUD1 GM2A GNAI2 GNS GPR84 GRINA GRN GSN HCK HELZ2 HEXB HK2 ICAM1 IER3 IFNGR2 IGF2R IL13RA1 INF2 ISY1-RAB43 ITGAM ITGAX KHNYN
LAMP1 LASP1 LILRB2 LILRB3 LILRB4 LITAF LRP1 LRP10 MAN2B1 MAP2K3 MAPKAPK2 METRNL MGAT1 MINK1 MMP19 MOB3C MOGS MYH9 MYO9B N4BP1 NAGLU NCF2 NDST1 NFKB2 NINJ1
NPL NUCB1 OGFR OGFRL1 OSCAR PACSIN2 PC PFKFB3 PHRF1 PI4K2A PICALM PIK3R5 PILRA PIM3 PLAUR PLEKHM2 PLEKHO2 PLXNB2 PNPLA6 POR PPARD PPP1R18 PRKCD PSAP PTPN1
PXDC1 RAB35 RAB5C RAB7B RAPGEF1 RELB RIPK1 RNF19B RNH1 RRBP1 RXRA SBNO2 SDF4 SEC61A1 SEPTIN9 SH3BP1 SIGLEC1 SIGLEC9 SIRPA SLC12A4 SLC15A3 SLC16A3 SLC38A10 SLC39A7 SLCO2B1
SNX33 SNX9 SPHK1 SPI1 SPSB1 SQOR SRC SRXN1 STAT6 STK40 STX11 SUN2 SUPT6H TAOK2 TBC1D2 TBC1D2B TCIRG1 TFE3 TGFB1 TGFBR2 TGOLN2 TICAM1 TJP2 TLN1 TLR2
TM9SF4 TMBIM1 TMEM127 TMEM63B TNFAIP2 TNFRSF1A TNFRSF1B TNIP1 TNS3 TOM1 TPCN1 TPD52L2 TPP1 TRIM25 TRIP10 TYMP UNC93B1 UPF1 VASP WDR1 WDR81 ZC3H12A ZDHHC5 ZNF710 ZYX

Set: Acute necrotizing ulcerative gingivitis
